SUMO ligase complex (GO:0106068)
Rattus norvegicus, miEAA, GO Annotations indirect mature

microRNAs (1):
rno-miR-199a-5p
